Organism: Xenopus tropicalis
Source: Gene Ontology annotations
Aspect: molecular function
Evidence codes: IEA electronic annotation

Genes annotated directly (1):
- LOC101733882 (L-gulonolactone oxidase): enables, IEA

GO term: D-arabinono-1,4-lactone oxidase activity
Catalysis of the reaction: D-arabinono-1,4-lactone + O2 = dehydro-D-arabinono-1,4-lactone + H2O2 + H+.
Identifier: GO:0003885
Parent terms: is a oxidoreductase activity, acting on the CH-OH group of donors, oxygen as acceptor
